# very long-chain fatty-acyl-CoA catabolic process (GO:0036113)

Organism: Mus musculus
Source: miEAA, GO Annotations indirect mature

microRNAs (4):
mmu-miR-541-5p, mmu-miR-34b-5p, mmu-miR-24-3p, mmu-miR-9-5p
